# glycosyltransferase activity (GO:0016757)

Organism: Mus musculus
Source: miEAA, GO Annotations indirect mature

microRNAs (19):
mmu-miR-351-5p mmu-miR-34b-5p mmu-miR-26a-5p mmu-miR-335-3p mmu-miR-125a-5p mmu-miR-200b-3p mmu-miR-188-5p mmu-miR-670-5p mmu-miR-7b-5p mmu-miR-200c-3p mmu-miR-369-3p mmu-miR-24-3p mmu-miR-297a-5p mmu-miR-15a-5p mmu-miR-429-3p mmu-miR-125b-5p mmu-miR-17-5p mmu-miR-541-5p mmu-miR-362-5p
